determination of dorsal identity
Bos taurus, Gene Ontology annotations

Determination of the identity of part of an organism or organ where those parts are of the type that occur in the dorsal region. Identity is considered to be the aggregate of characteristics by which a structure is recognized.

Identifier: GO:0048263
Parent terms: is a dorsal/ventral pattern formation; part of determination of dorsal/ventral asymmetry
Aspect: biological process
Evidence codes: IEA electronic annotation

Genes annotated directly (3):
- CER1 (cerberus 1, DAN family BMP antagonist): involved in, IEA
- GREM1 (gremlin 1, DAN family BMP antagonist): involved in, IEA
- NBL1 (NBL1, DAN family BMP antagonist): involved in, IEA
